long-chain fatty acid transport (GO:0015909)
Mus musculus, miEAA, GO Annotations indirect mature

microRNAs (13):
- mmu-miR-1195
- mmu-miR-146a-5p
- mmu-miR-15a-5p
- mmu-miR-201-5p
- mmu-miR-27a-3p
- mmu-miR-27b-3p
- mmu-miR-29a-3p
- mmu-miR-3082-5p
- mmu-miR-3089-5p
- mmu-miR-34b-5p
- mmu-miR-665-3p
- mmu-miR-706
- mmu-miR-804
